Organism: Rattus norvegicus
Source: miEAA, miRBase Pubmed precursor

microRNAs (44):
rno-let-7c-1 rno-let-7c-2 rno-let-7f-1 rno-let-7f-2 rno-let-7i rno-mir-125b-1 rno-mir-125b-2 rno-mir-128-2 rno-mir-129-2 rno-mir-132 rno-mir-138-1 rno-mir-138-2 rno-mir-146b rno-mir-181a-1 rno-mir-181a-2 rno-mir-181b-1 rno-mir-181b-2 rno-mir-186 rno-mir-21 rno-mir-22 rno-mir-221 rno-mir-23b rno-mir-24-1 rno-mir-24-2 rno-mir-26a
rno-mir-27a rno-mir-27b rno-mir-29b-1 rno-mir-29b-2 rno-mir-29b-3 rno-mir-29c-1 rno-mir-29c-2 rno-mir-300 rno-mir-30a rno-mir-30c-1 rno-mir-30c-2 rno-mir-376b rno-mir-384 rno-mir-551b rno-mir-92b rno-mir-99a rno-mir-9a-1 rno-mir-9a-2 rno-mir-9a-3

microRNA set: 17805466
